WORTMANNIN
Homo sapiens, DGIdb

Targets (36):
- AKT1 (AKT serine/threonine kinase 1): NCI
- CTLA4 (cytotoxic T-lymphocyte associated protein 4): NCI
- EHMT2 (euchromatic histone lysine methyltransferase 2): DTC
- EIF2B1 (eukaryotic translation initiation factor 2B subunit alpha): NCI
- F2R (coagulation factor II thrombin receptor): NCI
- GADD45A (growth arrest and DNA damage inducible alpha): NCI
- HGF (hepatocyte growth factor): NCI
- HSP90AA1 (heat shock protein 90 alpha family class A member 1): DTC
- HSPA4 (heat shock protein family A (Hsp70) member 4): NCI
- MAPK10 (mitogen-activated protein kinase 10): NCI
- MAPT (microtubule associated protein tau): DTC
- MTOR (mechanistic target of rapamycin kinase): inhibitor; GuideToPharmacology
- MYO9B (myosin IXB): NCI
- NFE2L2 (NFE2 like bZIP transcription factor 2): DTC, NCI
- NRG1 (neuregulin 1): NCI
- NTRK1 (neurotrophic receptor tyrosine kinase 1): NCI
- PI4KA (phosphatidylinositol 4-kinase alpha): inhibitor; GuideToPharmacology
- PI4KB (phosphatidylinositol 4-kinase beta): inhibitor; GuideToPharmacology
- PIK3CA (phosphatidylinositol-4,5-bisphosphate 3-kinase catalytic subunit alpha): inhibitor; GuideToPharmacology
- PIK3CB (phosphatidylinositol-4,5-bisphosphate 3-kinase catalytic subunit beta): inhibitor; GuideToPharmacology
- PIK3CD (phosphatidylinositol-4,5-bisphosphate 3-kinase catalytic subunit delta): inhibitor; GuideToPharmacology
- PIK3CG (phosphatidylinositol-4,5-bisphosphate 3-kinase catalytic subunit gamma): inhibitor; GuideToPharmacology
- PLK1 (polo like kinase 1): NCI
- PLK2 (polo like kinase 2): DTC
- PLK3 (polo like kinase 3): DTC
- POLI (DNA polymerase iota): DTC
- PRKAB1 (protein kinase AMP-activated non-catalytic subunit beta 1): NCI
- PRKDC (protein kinase, DNA-activated, catalytic subunit): inhibitor; GuideToPharmacology
- RECQL (RecQ like helicase): DTC
- SLC1A1 (solute carrier family 1 member 1): NCI
- SLC2A4 (solute carrier family 2 member 4): NCI
- SPP1 (secreted phosphoprotein 1): NCI
- TAC1 (tachykinin precursor 1): NCI
- THRB (thyroid hormone receptor beta): DTC
- TRPV1 (transient receptor potential cation channel subfamily V member 1): NCI
- VDR (vitamin D receptor): DTC
